Gene set: PMC6376273 F2
Species: Homo sapiens
Database: Enrichr library PFOCR Pathways 2023
Study: PMC6376273
Set type: genes read from a pathway figure of a published paper
Resource: https://pfocr.wikipathways.org/

Genes (17):
- AIM2 (absent in melanoma 2)
- CGAS (cyclic GMP-AMP synthase)
- IFI16 (interferon gamma inducible protein 16)
- IFI203
- IFI203-PS
- IFI204
- IFI205
- IFI206
- IFI207
- IFI208
- IFI209
- IFI211
- IFI213
- IFI214
- IRF3 (interferon regulatory factor 3)
- MNDAL
- TBK1 (TANK binding kinase 1)
